Phenotype: increased cellular sensitivity to alkylating agent induced cell death
Species: Mus musculus
Database: Mouse Genome Informatics, Mammalian Phenotype annotations of single-gene genotypes
Description: greater incidence of cell death following exposure to agents that cause DNA damage via the addition of alkyl groups to any or all of the bases of DNA
Identifier: MP:0008402
Synonyms: decreased cellular resistance to alkylating agents; increased cellular susceptibility to alkylating agents
Parent terms: is a increased cellular sensitivity to DNA damaging agent induced cell death
Child terms with annotated genes: increased cellular sensitivity to methylmethanesulfonate induced cell death (6); increased cellular sensitivity to hydroxyurea induced cell death (3)

Genes whose perturbation gives this phenotype (6):
- Fan1 (FANCD2/FANCI-associated nuclease 1): Fan1<em1Mem>/Fan1<em1Mem> PMID:32876667; Fan1<em2Mem>/Fan1<em2Mem> PMID:32876667
- Prkdc (protein kinase, DNA activated, catalytic polypeptide): Prkdc<tm1.1Bpcc>/Prkdc<tm1.1Bpcc> PMID:21482716
- Sirt6 (sirtuin 6): Sirt6<tm1Fwa>/Sirt6<tm1Fwa> PMID:16439206
- Ercc4 (excision repair cross-complementing rodent repair deficiency, complementation group 4): Ercc4<tm1Fwa>/Ercc4<tm1Fwa> PMID:14729965
- Tigar (Trp53 induced glycolysis regulatory phosphatase): Tigar<Gt(EUCE0047g05)Hmgu>/Tigar<Gt(EUCE0047g05)Hmgu> PMID:23726973
- Mtf1 (metal response element binding transcription factor 1): Mtf1<tm1Wsc>/Mtf1<tm1Wsc> PMID:9582278

Further genes annotated to more specific terms (9):
Atmin, Fen1, Pole4, Trp53bp1, Chd2, Atr, Fancc, Smc1a, Aktip
